Organism: Sus scrofa
Source: Gene Ontology annotations
Aspect: molecular function
Evidence codes: IBA biological aspect of ancestor; IEA electronic annotation

Genes annotated directly (5):
- TRDMT1 (tRNA aspartic acid methyltransferase 1): enables, IBA
- NSUN2 (NOP2/Sun RNA methyltransferase 2): enables, IEA; IBA
- NSUN3 (NOP2/Sun RNA methyltransferase 3): enables, IBA; IEA
- A0A5G2QJQ4: enables, IBA
- NSUN6 (NOP2/Sun RNA methyltransferase 6): enables, IEA

GO term: tRNA (cytidine-N5)-methyltransferase activity
Catalysis of the reaction: a cytidine in tRNA + S-adenosyl-L-methionine = a 5-methylcytidine in tRNA + S-adenosyl-L-homocysteine + H+. This modification can occur on several residues, including cytidine(34), cytidine(40), cytidine(48), and cytidine(49).
Identifier: GO:0016428
Synonyms: tRNA (cytidine-5-)-methyltransferase activity; tRNA (cytosine-5-)-methyltransferase activity
Parent terms: is a tRNA (cytidine) methyltransferase activity
